Organism: Xenopus tropicalis
Source: Gene Ontology annotations
Aspect: cellular component
Evidence codes: IBA biological aspect of ancestor; IEA electronic annotation

Genes annotated directly (1):
- ptchd3 (patched domain containing 3): located in, IEA

Genes annotated directly: is active in, IBA (5):
- tacr1 (tachykinin receptor 1)
- spef2
- cfap69 (cilia and flagella associated protein 69)
- adgb (androglobin)
- tacr3 (tachykinin receptor 3)

GO term: sperm midpiece
The highly organized segment of the sperm flagellum which begins at the connecting piece and is characterized by the presence of 9 outer dense fibers (ODFs) that lie outside each of the 9 outer axonemal microtubule doublets and by a sheath of mitochondria that encloses the ODFs and the axoneme; the midpiece terminates about one-fourth of the way down the sperm flagellum at the annulus, which marks the beginning of the principal piece.
Identifier: GO:0097225
Parent terms: is a cellular anatomical structure; part of sperm flagellum
